SNORA73B
Homo sapiens, miEAA, NPInter mature

microRNAs (12):
hsa-miR-125a-3p hsa-miR-154-3p hsa-miR-185-3p hsa-miR-192-3p hsa-miR-215-5p hsa-miR-326 hsa-miR-330-3p hsa-miR-4306 hsa-miR-4644 hsa-miR-493-5p hsa-miR-532-3p hsa-miR-760
